# positive regulation of cytokinesis

Organism: Arabidopsis thaliana
Source: Gene Ontology annotations
Aspect: biological process
Evidence codes: IBA biological aspect of ancestor; IMP mutant phenotype

Any process that activates or increases the frequency, rate or extent of the division of the cytoplasm of a cell, and its separation into two daughter cells.

Genes annotated directly (1):
- NEDD1 (Transducin/WD40 repeat-like superfamily protein): acts upstream of or within, IMP PMID:19383896 | involved in, IBA

Identifier: GO:0032467
Synonyms: up regulation of cytokinesis; up-regulation of cytokinesis; upregulation of cytokinesis
Parent terms: is a regulation of cytokinesis; is a positive regulation of cell division; is a positive regulation of cell cycle process
Regulates: positively regulates cytokinesis
